# protease binding

Organism: Macaca mulatta
Source: Gene Ontology annotations
Aspect: molecular function
Evidence codes: IBA biological aspect of ancestor; IEA electronic annotation

Binding to a protease or a peptidase.

Genes annotated directly (4):
- NFRKB (nuclear factor related to kappaB binding protein): enables, IBA; IEA
- CRADD (CASP2 and RIPK1 domain containing adaptor with death domain): enables, IBA; IEA
- LOC716527: enables, IBA
- FLOT1 (flotillin 1): enables, IEA; IBA

Genes annotated directly: enables, IEA (80):
ADAMTS4 ADAMTSL4 ALPI ANXA2 ATP9A BANK1 BCL10 BCL2 BDKRB2 BIN1 BRCA2 CCBE1 CDK5R1 CFLAR CHL1 COL1A1 COL1A2 COL3A1 COMP CST3 CST7 CSTA CSTB DERL1 DPP4
DVL3 ECM1 ELANE F2RL1 F2RL3 F3 FADD FAM20C FAP FCER2 FN1 FURIN GSK3B INS ITGA3 ITGAV ITGB1 ITGB3 KIT LDLR LONP2 MALT1 NOD1 NTRK2 PINK1
POLG PRNP PSAP PYCARD RAD51D RNF139 ROCK2 RYR1 SELL SERPINA1 SERPINB13 SERPINB6 SERPINB9 SERPINC1 SERPINE1 SERPINF2 SLC2A13 SRI THAP5 THBS1 TNF TNFAIP3 TNFRSF10A TNFRSF8 TP53
TRIP4 TTN TWNK TYSND1 VWF

Further genes annotated to more specific terms (23):
- CLTC (clathrin heavy chain)
- PRKN (parkin RBR E3 ubiquitin protein ligase)
- BCL2L10 (BCL2 like 10)
- NLRC4 (NLR family CARD domain containing 4)
- PARK7 (Parkinsonism associated deglycase)
- LCOR (ligand dependent nuclear receptor corepressor)
- RAD23A (RAD23 homolog A, nucleotide excision repair protein)
- AMFR (autocrine motility factor receptor)
- BFAR (bifunctional apoptosis regulator)
- SART3 (spliceosome associated factor 3, U4/U6 recycling protein)
- SPATA2 (spermatogenesis associated 2)
- TIFAB (TIFA inhibitor)
- MARCHF6 (membrane associated ring-CH-type finger 6)
- SYVN1 (synoviolin 1)
- CTSG (cathepsin G)
- RIPK2 (receptor interacting serine/threonine kinase 2)
- CARD18 (caspase recruitment domain family member 18)
- NLRP7 (NLR family pyrin domain containing 7)
- NOL3 (nucleolar protein 3)
- RIOK3 (RIO kinase 3)
- BAG6 (BAG cochaperone 6)
- NHERF4 (NHERF family PDZ scaffold protein 4)
- VCP (valosin containing protein)

Identifier: GO:0002020
Parent terms: is a enzyme binding
Child terms with annotated genes: caspase binding (10); ubiquitin-specific protease binding (15)
